Organism: Mus musculus
Source: Gene Ontology annotations
Aspect: biological process
Evidence codes: IMP mutant phenotype; ISO sequence orthology

Genes annotated directly (12):
- Glra1 (glycine receptor, alpha 1 subunit): acts upstream of or within, IMP PMID:17114051
- Gabrb3 (GABRB3, gamma-aminobutyric acid type A receptor subunit beta 3): acts upstream of or within, IMP PMID:15976219
- Shank1 (SH3 and multiple ankyrin repeat domains 1): involved in, IMP PMID:21695253
- Pcdh15 (protocadherin 15): acts upstream of or within, IMP PMID:10978835; IMP PMID:15811708
- Auts2 (autism susceptibility candidate 2): acts upstream of or within, IMP PMID:25519132
- Usp46 (ubiquitin specific peptidase 46): acts upstream of or within, IMP PMID:23472206
- Npsr1 (neuropeptide S receptor 1): involved in, ISO
- Aldh1a3 (aldehyde dehydrogenase family 1, subfamily A3): acts upstream of or within, IMP PMID:23536097
- Glrb (glycine receptor, beta subunit): acts upstream of or within, IMP PMID:6285205
- Afg3l2 (AFG3-like AAA ATPase 2): acts upstream of or within, IMP PMID:2917690
- Slc1a1 (solute carrier family 1 (neuronal/epithelial high affinity glutamate transporter, system Xag), member 1): acts upstream of or within, IMP PMID:20875840
- Foxp2 (forkhead box P2): acts upstream of or within, IMP PMID:17619227

GO term: righting reflex
A reflex process in which an animal immediately tries to turn over after being placed in a supine position.
Identifier: GO:0060013
Synonyms: righting response
Parent terms: is a reflex
